Organism: Homo sapiens
Source: Enrichr library Orphanet Augmented 2021
Set type: genes associated with a disease
Resource: http://www.orphadata.org/

Genes (101):
ACTN2, MAPK4, REEP1, MLXIPL, KIF1A, EPHA8, MYADML2, HID1, CHDH, NKAIN1, GRIN1, ADAM11, OGDHL, UBE2QL1, KCNJ4, INPP5J, HRH3, TLCD3B, JPH1, TMEM179, CAMKV, ARHGAP44, RIMS4, RPS6KL1, ZDHHC22,
BSN, SYT13, CAMSAP3, USP2, DDN, COBL, CHD5, SYT3, ARX, VWA5B2, PPP1R1A, PGBD5, LINGO1, DPYSL5, KCNC1, LONRF2, TRIM54, GREB1, C2CD4C, SLC29A2, SYT7, SMIM45, WIPF3, KCNQ4, CERS1,
EPHA10, PDIA2, WNK2, SCRT1, SYP, CAMK2B, SMTNL2, ATP1A3, DUSP26, KCNJ11, SLC8A2, NT5C1A, MANEAL, HAPLN2, CSPG5, TMEM38A, RBFOX1, KLHL23, PLEKHH1, MAPT, JPH3, KCNQ2, SNCB, ARHGDIG, NALF2,
CELSR2, CPLX1, PAIP2B, PRR36, MAPK8IP2, RIMKLA, RASGEF1C, ABCA3, SRCIN1, CASKIN1, PPFIA3, KCNH2, TMEM145, PACSIN1, ADCY1, MYT1, EEF1A2, ABCC8, BRSK2, TMEM52, SPTBN4, FAM222A, GABRD, MAST1, CECR2,
ASPNAT

Set: Autosomal recessive hyperinsulinism due to Kir6.2 deficiency ORPHA:79644
